M lineage cell
Caenorhabditis elegans, Alliance of Genome Resources curated wild-type expression

A cell that is the M blast cell or is a lineal descendant of M.

Identifier: WBbt:0008439
Parent terms: is a Cell
Child terms with annotated genes: SM lineage cell (3)

Genes expressed here (11):
- bed-3 (Zinc finger BED domain-containing protein 3): (L1 larva Ce, RNA in situ) PMID:29481869; (L2 larva Ce, RNA in situ) PMID:29481869; 1 more
- cwn-1 (Protein Wnt-1): (Nematoda Life Stage, RNA in situ) PMID:23946444
- lin-12 (lin-12/Notch intracellular domain): (Nematoda Life Stage, expression assay) PMID:35966394; (Nematoda Life Stage, in situ reporter) PMID:18036582
- mcm-4 (DNA replication licensing factor mcm-4): (Nematoda Life Stage, immunohistochemistry) PMID:21146520
- mig-14 (Protein wntless homolog): (Nematoda Life Stage, in situ reporter) PMID:18160347
- sem-2 (Transcription factor sem-2): (Nematoda Life Stage, in situ reporter) PMID:21307099
- sem-4 (Spalt-like protein sem-4): (Nematoda Life Stage, in situ reporter) PMID:28614700
- sup-17 (Disintegrin and metalloproteinase domain-containing protein 10 homolog): (all stages Ce, expression assay) PMID:28068334
- tsp-12 (Tetraspanin-12): (Nematoda Life Stage, in situ reporter) PMID:28068334
- tsp-21 (Tetraspanin-21): (larva Ce, in situ reporter) PMID:25978409; (embryo Ce, in situ reporter) PMID:25978409; 1 more
- unc-40 (Netrin receptor unc-40): (Nematoda Life Stage, in situ reporter) PMID:24004951
